Organism: Homo sapiens
Source: Harmonizome
Sets of genes/proteins extracted from pathway figures in research publications using optical character recognition, updated for 2024

PMC10665998__F6: ICAM1, IRS1, MDM2, VCAM1
  Long non‑coding RNA PEG13 regulates endothelial cell senescence through the microRNA‑195/IRS1 axis (Pathway Figure Optical Character Recognition, )
PMC2279300__F6: ABI1, EPS8, SOS1, TARP, VAV2
  Chlamydial Entry Involves TARP Binding of Guanine Nucleotide Exchange Factors (Pathway Figure Optical Character Recognition, )
PMC11008728__F2: APC, CD80, CXCL10, CXCL11, CXCL9
  Fine-tuning tumor- and allo-immunity: advances in the use of immune checkpoint inhibitors in kidney transplant recipients (Pathway Figure Optical Character Recognition, )
PMC10474119__F9: CGAS, IRF3, PC, TBK1
  Mechanistic diagram summarizing the regulatory effect of TGR5 in mitochondrial dysfunction and neuroinflammation in Müller cells (Pathway Figure Optical Character Recognition, )
PMC3140692__F3: EIF2A, EIF4E, PML, RHEB, TSC2
  Hypoxia regulates other critical pathways that impact tumor progression in a HIF-independent fashion (Pathway Figure Optical Character Recognition, )
PMC10882095__F5: CCL2, CCL5, CXCL10, CXCL9, IFNG
  Immune molecule interaction network in the blood and heart tissues of chronic Chagas disease (CCC) patients (Pathway Figure Optical Character Recognition, )
PMC2807132__F2: CDC42, HMGB1, MEF2D
  p38 signaling to the chromatin in muscle progenitor cells (Pathway Figure Optical Character Recognition, )
PMC10874461__F2: APC, CTNNB1, LRP5, LRP6, PLS3, VWF
  X-linked osteoporosis in males (Pathway Figure Optical Character Recognition, )
PMC11084446__F8: RHOA, TRPV1, TRPV4
  Brief diagram of the proposed therapeutic effect of the LiESWT in improving detrusor hyperactivity via TRPV channels and the cellular signaling pathway involved in regulating intracellular Ca2+ oscillation in a rat model of OHD-induced DHIC (Pathway Figure Optical Character Recognition, )
PMC2583357__F3: CS, PTEN, TSC1
  ALTERATION OF AKT ACTIVITY INCREASES CHEMOTHERAPEUTIC DRUG AND HORMONAL RESISTANCE IN BREAST CANCER YET CONFERS AN ACHILLES HEEL BY SENSITIZATION TO TARGETED THERAPY (Pathway Figure Optical Character Recognition, )
PMC10778864__F2: PIGF, VEGFA, VEGFB, VEGFC, VEGFD
  VEGF-VEGFR signaling pathway (Pathway Figure Optical Character Recognition, )
PMC1913098__F1: LIF, LIFR, PIAS3, SOCS3, STAT3
  Sensitivity Analysis of Intracellular Signaling Pathway Kinetics Predicts Targets for Stem Cell Fate Control (Pathway Figure Optical Character Recognition, )
PMC2902148__F1: NRP1, NRP2, PIGF, VEGFA, VEGFB, VEGFC
  VEGF signaling interactions (Pathway Figure Optical Character Recognition, )
PMC10254162__F11: CDC42, CRK, DOCK1, SRC
  FAK/Src signaling pathway (Pathway Figure Optical Character Recognition, )
PMC10976388__S1: APC, BCL9, CTNNB1, FZD7, LRP5, LRP6
  Depiction of Wnt Signaling Dysregulation in TNBC Cells When Compared to Healthy, Noncancerous Cells (Pathway Figure Optical Character Recognition, )
PMC2694580__F2: BMP2, CDC42, RAC1, RHOA
  Biological actions of isoprenoids (Pathway Figure Optical Character Recognition, )
PMC10313365__F8: ASH2L, DPY30, NCOA6, RBBP5, WDR5
  Roadmap of molecular changes and cellular phenotypes when cells lose MLL3/4-COMPASS (Pathway Figure Optical Character Recognition, )
PMC1874671__F2: CDK4, CDK6, CDKN2A, MDM2
  Genomic organization of the CDKN2A locus and description of involvement of its transcripts (p16INK4a and p14ARF) in the Rb and p53 pathways (Pathway Figure Optical Character Recognition, )
PMC2803288__F4: GC, GCA, RGS4
  Schematic diagram depicting the pathway via which GC-A signaling inhibits cardiac hypertrophy (Pathway Figure Optical Character Recognition, )
PMC2692221__F1: GRP, MPG, OGG1, PCNA, POLB, XRCC1
  BER subpathways for damaged bases and DNA strand breaks (Pathway Figure Optical Character Recognition, )
PMC10910709__F9: GSDMD, KEAP1, NLRP3
  Platycodon D protects human nasal epithelial cells from pyroptosis through the Nrf2/HO-1/ROS signaling cascade in chronic rhinosinusitis (Pathway Figure Optical Character Recognition, )
PMC2621116__F2: ETFA, HBD
  Representative plasmids used in this study (Pathway Figure Optical Character Recognition, )
PMC11083860__F8: FGF23, FRS2, GRB2, SGK1, NHERF1, SOS1
  FGF23/FGFR1cAklotho signalling pathway which mediates phosphorylation of NHERF1 (Pathway Figure Optical Character Recognition, )
PMC10796102__F3: AQP4, TNF, VEGFC
  Possible mechanisms of co-occurring neuroinflammatory response and brain edema in patients with hepatic encephalopathy and potential therapeutic targets for hepatic encephalopathy (Pathway Figure Optical Character Recognition, )
PMC10343257__F10: MTOR, NLRP3, PDK1
  Therapeutic Effects and Molecular Mechanism of Chlorogenic Acid on Polycystic Ovarian Syndrome: Role of HIF-1alpha (Pathway Figure Optical Character Recognition, )
PMC3137145__F3: ATG12, ATG3, ATG4B, ATG5, ATG7, EGR1
  Cigarette smoke exposure induces autophagy and apoptosis (Pathway Figure Optical Character Recognition, )
PMC2807212__F3: FRS2, GRB2, SMAD4, SMAD6, SMAD7
  TGFB superfamily and FGF signaling pathways (Pathway Figure Optical Character Recognition, )
PMC2556095__F4: E2F4, MYC, OVOL1
  TGFBeta-related signalling pathway controlling Myc activity in keratinocytes (Pathway Figure Optical Character Recognition, )
PMC1828067__F7: CD44, RHO, SRC
  Osteopontin/AvB3 signaling in the regulation of prostate cancer cell migration (Pathway Figure Optical Character Recognition, )
PMC10778204__F2: DLL3, NOTCH1, NOTCH2, UVRAG
  Representation of the important miRNAs that effectively regulate the Notch signaling pathway in glioblastoma (Pathway Figure Optical Character Recognition, )

Collection: PFOCR Pathway Figure Associations 2024
